# PMC2783859__F3a

Organism: Homo sapiens
Source: Harmonizome dataset PFOCR Pathway Figure Associations 2023
Set type: pathway

Identification of Actively Translated mRNA Transcripts in a Rat Model of Early Stage Colon Carcinogenesis (Pathway Figure Optical Character Recognition, )

Genes (35):
APC, CCND3, CEND1, DVL1, FOSL1, FZD1, FZD2, FZD3, FZD4, FZD5, FZD6, FZD9, GSK3B, JUN, LDLR, MAPK10, MAPK9, MYC, PLAU, PPP2R5C, PRKCA, PRKCD, PRKCE, PRKCH, PRKCZ,
RACGAP1, RHOA, WNT11, WNT2, WNT2B, WNT3, WNT4, WNT5A, WNT5B, WNT7A

Study: PMC2783859
Link: https://pfocr.wikipathways.org/figures/PMC2783859__F3a.html
